Organism: Drosophila melanogaster
Source: FlyBase phenotype annotations (phenotypic class, or the anatomical structure affected)

Genes whose perturbation gives this phenotype (2):
- TER94 (Transitional endoplasmic reticulum 94): TER94<R152C.sfGFP> (larval stage) PMID:34160014; TER94<R152H.sfGFP> (larval stage) PMID:34160014; TER94<L195W.sfGFP> (larval stage) PMID:34160014; 2 more
- Klp61F (Kinesin-like protein at 61F): Klp61F<urc-1> PMID:15367580; Klp61F<07012> PMID:15367580

Phenotype: nuclear lamina
